Organism: Homo sapiens
Source: Harmonizome dataset CCLE Cell Line Gene Mutation Profiles
Set type: cell line
Association: gene-cell line associations by mutation of gene in cell line
Measurement: gene mutation by hybrid capture sequencing

Genes (98):
CHRNA5, NCOA3, NOS3, CLTCL1, DBF4, PLD1, EPHA6, PRKD3, ITGB1, MAP3K4, RPS6KL1, NACA, TAF1L, TSC2, SMAD4, XIAP, PLCG1, MYCL, PRKDC, KLK7, PPP3R2, MAP3K14, PRKCB, PMS1, DGKB,
KRAS, CHUK, CDK11B, MAMDC4, AURKC, AKT1, ADGRG4, TCERG1L, NSD2, PAX3, ALS2, ADAM28, ETV1, NFIA, FOXP1, HNF1A, ARHGDIB, MAP4K3, VEGFC, DACH1, NPR1, TP53, MAML3, GUCY2C, PIK3C2A,
ABL2, MECOM, STK31, RIOK3, PRKACA, MSH3, SRC, NR1H2, GLI3, HERC2, MOK, STK4, HIF1A, TLE1, ROBO2, FLI1, CLK4, ALK, FURIN, EGF, KLF6, ILK, CEP43, AAK1, RPN1,
PREX2, ATR, PGR, PRAG1, ITPR2, MAP2K6, PAPPA, NEK3, DMPK, NCAM1, UBR5, TTN, CACNB2, ALPK2, ALPK1, NSD1, DST, AKAP9, DYRK3, ADCK1, PIK3CD, GRIA3, RBBP8

Gene list: KP2
Human pancreatic cancer cell line of primary pancreatic origin. (BRENDA Tissue and Enzyme Source Ontology, BTO_0003550)
